Disease: Paget disease of bone 2
Species: Mus musculus
Database: Alliance of Genome Resources disease annotations
Description: A Paget's disease of bone that has material basis in heterozygous mutation in the TNFRSF11A gene, which encodes RANK, on chromosome 18q21.
Identifier: DOID:0081365
Synonyms: Paget's disease of bone 2; PDB2
Parent terms: is a autosomal dominant disease; is a Paget disease of bone
Evidence codes: IEA electronic annotation

Associated genes (1):
- Tnfrsf11a (tumor necrosis factor receptor superfamily, member 11a, NFKB activator): implicated via orthology, IEA based on TNFRSF11A (Hsa)
